Organism: Homo sapiens
Source: Harmonizome dataset DisGeNET Gene-Disease Associations
Set type: disease
Association: gene-disease associations curated from genetic association studies
Measurement: genetic association by data aggregation from genome-wide association and other genetic association studies

Genes (14):
HGF MMP2 CASP3 SGK1 CHRM2 CAT TGFB1 MMP9 MME LEPR INSR TLR4 NTF3 GRM5

Gene set: Asymmetric Diabetic Proximal Motor Neuropathy
Link: https://www.disgenet.org/browser/0/1/0/C0271674
